# UDP-N-acetylglucosamine-lysosomal-enzyme N-acetylglucosaminephosphotransferase activity

Organism: Xenopus laevis
Source: Gene Ontology annotations
Aspect: molecular function
Evidence codes: IEA electronic annotation

Catalysis of the reaction: UDP-N-acetyl-D-glucosamine + lysosomal-enzyme D-mannose = UMP + lysosomal-enzyme N-acetyl-D-glucosaminyl-phospho-D-mannose.

Genes annotated directly (2):
- gnptab.L (N-acetylglucosamine-1-phosphate transferase subunits alpha and beta L homeolog): enables, IEA
- gnptab.S (N-acetylglucosamine-1-phosphate transferase subunits alpha and beta S homeolog): enables, IEA

Identifier: GO:0003976
Parent terms: is a phosphotransferase activity, for other substituted phosphate groups
